# cortical cytoskeleton (GO:0030863)

Organism: Caenorhabditis elegans
Source: WormEnrichr library GO Cellular Component GeneRIF
Set type: genes linked to the term through PubMed papers that mention both

Genes (58):
- act-2 (Actin-2)
- air-1 (Aurora kinase)
- ani-1 (Anillin-like protein 1)
- apr-1 (Adenomatous polyposis coli protein;Adenomatous polyposis coli protein-related protein 1)
- aqp-8 (Aquaporin-9)
- arx-1 (Actin-related protein 3)
- arx-7 (Actin-related protein 2/3 complex subunit 5)
- aspm-1 (Calponin-homology (CH) domain-containing protein)
- bar-1 (Beta-catenin/armadillo-related protein 1)
- cdc-37 (Hsp90 chaperone protein kinase-targeting subunit;putative Hsp90 co-chaperone cdc37)
- cdc-42 (Cell division control protein 42 homolog)
- cdk-1 (Cyclin-dependent kinase 1)
- chc-1 (putative clathrin heavy chain 1)
- cls-1 (Protein CLASP-1)
- cls-2 (Protein CLASP-2;TOG domain-containing protein)
- cls-3 (Protein CLASP-3)
- cmd-1 (Calmodulin;EF-hand domain-containing protein)
- csnk-1 (Casein kinase I gamma)
- cyk-1 (WAPL domain-containing protein)
- cyk-4 (Rac GTPase-activating protein 1)
- dhc-1 (Dynein heavy chain, cytoplasmic)
- dhc-3 (Dynein Heavy Chain)
- dnc-1 (Dynactin subunit 1;Dynein associated protein domain-containing protein)
- dyn-1 (Dynamin)
- egg-3 (Protein tyrosine phosphatase-like protein egg-3)
- erm-1 (Moesin/ezrin/radixin homolog 1)
- goa-1 (Guanine nucleotide-binding protein G(o) subunit alpha)
- gpa-16 (Guanine nucleotide-binding protein alpha-16 subunit)
- gpr-1 (G-protein regulator 1)
- gpr-2 (G-protein regulator 2)
- kin-18 (Serine/threonine-protein kinase SULU)
- let-99 (Protein let-99)
- lin-5 (Spindle apparatus protein lin-5)
- lis-1 (Lissencephaly-1 homolog)
- mdf-1 (uncharacterized protein)
- mes-1 (Protein mes-1)
- mex-5 (Zinc finger protein mex-5)
- nmy-2 (Myosin-11)
- par-1 (Serine/threonine-protein kinase par-1)
- par-3 (PDZ domain-containing protein;Partitioning defective protein 3)
- par-4 (Serine/threonine-protein kinase par-4)
- par-6 (Partitioning defective protein 6)
- pfn-1 (Profilin-1)
- pkc-3 (Protein kinase C-like 3)
- pph-6 (Serine/threonine-protein phosphatase 6 catalytic subunit)
- ppk-1 (PIPK domain-containing protein)
- pry-1 (Axin-like protein pry-1)
- rab-5 (small monomeric GTPase)
- rack-1 (Small ribosomal subunit protein RACK1)
- rga-3 (Rho-GAP domain-containing protein)
- rga-4 (Rho-GAP domain-containing protein)
- rho-1 (Ras-like GTP-binding protein rhoA)
- spd-1 (Protein regulator of cytokinesis 1)
- src-1 (Tyrosine protein-kinase src-1)
- tcc-1 (Ribosome-binding protein 1)
- unc-45 (UNC-45/Cro1/She4 central domain-containing protein)
- wrm-1 (Armadillo repeat-containing protein wrm-1)
- zen-4 (Kinesin-like protein)
